GO Molecular Function Annotations 2015
Organism: Homo sapiens
Source: Harmonizome

3'-nucleotidase activity: BPNT2
  Catalysis of the reaction: a 3'-ribonucleotide + H2O = a ribonucleoside + phosphate. (Gene Ontology, GO_0008254)
methylenetetrahydrofolate reductase (nad(p)h) activity: MTHFR
  Catalysis of the reaction: 5-methyltetrahydrofolate + NAD(P)+ = 5,10-methylenetetrahydrofolate + NAD(P)H + H+. (Gene Ontology, GO_0004489)
l-xylulose reductase (nadp+) activity: DCXR
  Catalysis of the reaction: NADP(+) + xylitol = L-xylulose + H(+) + NADPH. (Gene Ontology, GO_0050038)
hexaprenyldihydroxybenzoate methyltransferase activity: COQ3
  Catalysis of the reaction: S-adenosyl-L-methionine + 3-hexaprenyl-4,5-dihydroxybenzoate = S-adenosyl-L-homocysteine + 3-hexaprenyl-4-hydroxy-5-methoxybenzoate. (Gene Ontology, GO_0004395)
3-oxoacyl-[acyl-carrier-protein] synthase activity: FASN, OXSM
  Catalysis of the reaction: acyl-[acyl-carrier protein] + malonyl-[acyl-carrier protein] = 3-oxoacyl-[acyl-carrier protein] + CO2 + [acyl-carrier protein]. (Gene Ontology, GO_0004315)
norspermine:oxygen oxidoreductase activity: SMOX
  Catalysis of the reaction: norspermine + oxygen + H2O = norspermidine + 3-aminopropanal + hydrogen peroxide. (Gene Ontology, GO_0052894)
delta24-sterol reductase activity: DHCR24
  Catalysis of the reaction: NADP+ + 5-alpha-cholest-7-en-3-beta-ol = NADPH + H+ + 5-alpha-cholesta-7,24-dien-3-beta-ol. (Gene Ontology, GO_0050614)
gmp binding: KRAS, RAB26
  Interacting selectively and non-covalently with GMP, guanosine monophosphate. (Gene Ontology, GO_0019002)
retinal isomerase activity: RPE65
  Catalysis of the reaction: all-trans-retinal = 11-cis-retinal. (Gene Ontology, GO_0004744)
nad(p)+ transhydrogenase (ab-specific) activity: NNT
  Catalysis of the reaction: NADPH + H+ + NAD+ = NADP+ + NADH + H+. The reaction is A-specific (i.e. the pro-R hydrogen is transferred from the 4-position of reduced nicotinamide cofactor) with respect to NAD+ and B-specific (i.e. the pro-S hydrogen is transferred) with respect to NADP+. (Gene Ontology, GO_0008750)
glycine n-benzoyltransferase activity: GLYAT
  Catalysis of the reaction: benzoyl-CoA + glycine = N-benzoylglycine + CoA + H(+). (Gene Ontology, GO_0047962)
cgmp-stimulated cyclic-nucleotide phosphodiesterase activity: PDE10A, PDE11A, PDE2A
  Catalysis of the reaction: nucleoside 3',5'-cyclic phosphate + H2O = nucleoside 5'-phosphate; catalytic activity is increased in the presence of cGMP. (Gene Ontology, GO_0004118)
7-dehydrocholesterol reductase activity: DHCR7
  Catalysis of the reaction: cholesterol + NADP+ = cholesta-5,7-dien-3-beta-ol + NADPH + H+. (Gene Ontology, GO_0047598)
24-hydroxycholesterol 7alpha-hydroxylase activity: CYP39A1
  Catalysis of the reaction: (24R)-cholest-5-ene-3beta,24-diol + H(+) + NADPH + O(2) = (24R)-7alpha,24-dihydroxycholesterol + H(2)O + NADP(+). (Gene Ontology, GO_0033782)
linoleate 9s-lipoxygenase activity: ALOX12B
  Catalysis of the reaction: linoleate + O2 = (9S,10E,12Z)-9-hydroperoxy-10,12-octadecadienoate. (Gene Ontology, GO_1990136)
2-hydroxyacylsphingosine 1-beta-galactosyltransferase activity: UGT8
  Catalysis of the reaction: UDP-galactose + 2-(2-hydroxyacyl)sphingosine = UDP + 1-(beta-D-galactosyl)-2-(2-hydroxyacyl)sphingosine. (Gene Ontology, GO_0003851)
holocytochrome-c synthase activity: HCCS
  Catalysis of the reaction: holocytochrome c = apocytochrome c + heme. (Gene Ontology, GO_0004408)
structural constituent of cutaneous appendage: KRTAP21-2
  The action of a molecule that contributes to the structural integrity of cutaneous epidermal structures such as hairs, scales, or feathers. (Gene Ontology, GO_0030281)
delta14-sterol reductase activity: TM7SF2
  Catalysis of the reaction: NADP+ + 4,4-dimethyl-5-alpha-cholesta-8,24-dien-3-beta-ol = NADPH + H+ + 4,4-dimethyl-5-alpha-cholesta-8,14,24-trien-3-beta-ol. (Gene Ontology, GO_0050613)
thiamine binding: TPK1
  Interacting selectively and non-covalently with thiamine (vitamin B1), a water soluble vitamin present in fresh vegetables and meats, especially liver. (Gene Ontology, GO_0030975)
c5a anaphylatoxin chemotactic receptor binding: C3, C5
  Interacting selectively and non-covalently with a C5a anaphylatoxin chemotactic receptor. (Gene Ontology, GO_0031714)
calcium- and calmodulin-regulated 3',5'-cyclic-gmp phosphodiesterase activity: PDE1A, PDE1B
  Catalysis of the reaction: guanosine 3',5'-cyclic phosphate + H2O = guanosine 5'-phosphate. The reaction is calmodulin and calcium-sensitive. (Gene Ontology, GO_0048101)
cardiolipin hydrolase activity: PLD6
  Catalysis of the hydrolysis of cardiolipin (1,3-bis(3-phosphatidyl)glycerol) to form phosphatidic acid (PA). (Gene Ontology, GO_0035755)
amylo-alpha-1,6-glucosidase activity: AGL
  Catalysis of the hydrolysis of (1->6)-alpha-D-glucosidic branch linkages in glycogen phosphorylase limit dextrin. Limit dextrin is the highly branched core that remains after exhaustive treatment of glycogen with glycogen phosphorylase. It is formed because these enzymes cannot hydrolyze the (1->6) glycosidic linkages present. (Gene Ontology, GO_0004135)
heparosan-n-sulfate-glucuronate 5-epimerase activity: GLCE
  Catalysis of the reaction: heparosan-N-sulfate D-glucuronate = heparosan-N-sulfate L-iduronate. (Gene Ontology, GO_0047464)
phosphodiesterase i activity: APEX1, ENPP1, ENPP2, ENPP3, FAN1
  Catalysis of the sequential hydrolytic removal of 5'-nucleotides from the 3'-hydroxy termini of 3'-hydroxy-terminated oligonucleotides. (Gene Ontology, GO_0004528)
ufm1 activating enzyme activity: UBA5
  Catalysis of the activation of the small ubiquitin-related modifier UFM1, through the formation of an ATP-dependent high-energy thiolester bond. (Gene Ontology, GO_0071566)
lactosylceramide 1,3-n-acetyl-beta-d-glucosaminyltransferase activity: B3GNT5
  Catalysis of the reaction: cytolipin-H + UDP-N-acetyl-D-glucosamine = N-acetyl-D-glucosaminyl-1,3-beta-D-galactosyl-1,4-beta-D-glucosylceramide + UDP. (Gene Ontology, GO_0047256)
d-aminoacyl-trna deacylase activity: DTD1, DTD2
  Catalysis of the reaction: D-aminoacyl-tRNA = D-amino acid + tRNA. Hydrolysis of the removal of D-amino acids from residues in charged tRNA. (Gene Ontology, GO_0051499)
acetyl-coa:l-glutamate n-acetyltransferase activity: NAGS
  Catalysis of the reaction: L-glutamate + acetyl-CoA = N-acetyl-L-glutamate + CoA + H(+). (Gene Ontology, GO_0004042)
